Set: GOBP_REGULATION_OF_RELEASE_OF_SEQUESTERED_CALCIUM_ION_INTO_CYTOSOL_BY_SARCOPLASMIC_RETICULUM
Species: Homo sapiens
Database: MSigDB 2026.2.Hs, GO biological process
Description: regulation of release of sequestered calcium ion into cytosol by sarcoplasmic reticulum
Exact source: GO:0010880

Members (34):
- GSTO1 (glutathione S-transferase omega 1)
- MIR1-1 (microRNA 1-1)
- GSTM2 (glutathione S-transferase mu 2)
- JPH2 (junctophilin 2)
- DHRS7C (dehydrogenase/reductase 7C)
- CACNA1C (calcium voltage-gated channel subunit alpha1 C)
- JPH4 (junctophilin 4)
- MIR133A1 (microRNA 133a-1)
- CALML3 (calmodulin like 3)
- ANK2 (ankyrin 2)
- PDE4D (phosphodiesterase 4D)
- CAMK2D (calcium/calmodulin dependent protein kinase II delta)
- AKAP6 (A-kinase anchoring protein 6)
- CLIC2 (CLIC family member 2)
- ASPH (aspartate beta-hydroxylase)
- HRC (histidine rich calcium binding protein)
- TRDN (triadin)
- CALM2 (calmodulin 2)
- MIR93 (microRNA 93)
- CALM3 (calmodulin 3)
- CALM1 (calmodulin 1)
- CASQ1 (calsequestrin 1)
- SRI (sorcin)
- SLC8A1 (solute carrier family 8 member A1)
- RYR2 (ryanodine receptor 2)
- PRKACA (protein kinase cAMP-activated catalytic subunit alpha)
- JPH3 (junctophilin 3)
- FKBP1C (FKBP prolyl isomerase family member 1C)
- ATP1A2 (ATPase Na+/K+ transporting subunit alpha 2)
- FKBP1B (FKBP prolyl isomerase 1B)
- DMD (dystrophin)
- CASQ2 (calsequestrin 2)
- FKBP1A (FKBP prolyl isomerase 1A)
- JPH1 (junctophilin 1)
